GO term: mammary gland epithelial cell proliferation
Species: Bos taurus
Database: Gene Ontology annotations
Description: The multiplication or reproduction of mammary gland epithelial cells, resulting in the expansion of a cell population. Mammary gland epithelial cells make up the covering of surfaces of the mammary gland. The mammary gland is a large compound sebaceous gland that in female mammals is modified to secrete milk.
Identifier: GO:0033598
Parent terms: is a epithelial cell proliferation; part of mammary gland epithelium development
Aspect: biological process
Evidence codes: IEA electronic annotation; ISS sequence or structural similarity

Genes annotated directly (1):
- ID2 (inhibitor of DNA binding 2): involved in, ISS; IEA
